Factor: ELK3 (ETS transcription factor ELK3)
Species: Homo sapiens
Database: ChIP-Atlas target genes
Method: ChIP-seq peaks within 1 kb of the transcription start site, averaged over public experiments; at most 1,000 genes are listed

Genes ranked by mean peak score (1000):
GPR137, BAD, SPATC1L, SLC39A10, EPC2, DAGLA, HNRNPA2B1, CBX3, NUDT3, MAP3K14, EGR1, ALDH18A1, EIF2AK3, WDR74, NLK, SURF6, TOM1L2, DRC3, SEPTIN7, OSBP, MSMO1, NDUFS3, KBTBD4, EXOC2, DDX17,
DNAJB4, ARPC3, SLC25A25, NAIF1, FBXW2, SIRT6, ANKRD24, FBH1, ANKRD16, XRCC4, TMEM167A, HJURP, FASTKD4, RPS6, MTMR14, NDUFS1, EEF1B2, CARS1, MCM6, SECISBP2, GSK3B, RFX1, USE1, IRF3, BCL2L12,
RAB5B, PIGW, MYO19, XRCC5, ATG16L1, MED17, PEX2, CAP1, RUMY3, EIF4G2, SLX1B, SLX1A, PNN, BOLA2B, BOLA2-SMG1P6, BOLA2, TAF3, RPL32, ZNF408, ARHGAP1, STAT1, GPR108, CHERP, SNRPB2, SLC4A7,
TEPSIN, NDUFAF8, NR1H2, SF3B6, PIK3C3, FAM228B, LTN1, LOC101927572, ALKBH6, WFDC3, DNTTIP1, TRMT6, MCM8, CIC, WDTC1, SRGAP2B, RUMY4, SKIC2, PSRC1, NELFE, MCM5, PRKAG1, EVI5L, SRGAP2, GTF2H3,
RUMY1, FAM32A, EIF2B1, CNDP2, OXNAD1, DPH3, FANCD2, ZNF696, HOMER1, DECR1, AURKAIP1, CPT2, CD2BP2, ZNF687, PLGRKT, ODF2, TAF12, RBM45, TRMT112, PRDX5, MINDY3, TSSC4, C1QBP, EIF2S1, ATP6V1D,
EGR2, ZNF654, ULK4, SOWAHC, SEPTIN10, CGGBP1, UVRAG, CTU1, SAP30BP, RECQL5, TIMM23, YRDC, MAGOH, C1orf122, ZNF414, KAT5, RPAIN, NUP88, PTBP1, GSPT1, ZNF165, TIMM10, RPS7, NUDT1, MRM2,
DCAF7, SCFD1, MTMR4, RARS2, ORC3, PARG, CFAP36, NSA2, GFM2, UBLCP1, STK35, MAP3K7, UNC50, COA5, MMAA, CHCHD5, SPSB3, KCTD5, SDHAF2, CPSF7, CEP20, MUL1, SP2, RALY, DDOST,
MSANTD4, PPME1, C2CD3, HBP1, MAP3K13, THUMPD3, POLI, ARK2N, VPS4B, TXNDC17, KIAA0753, DUSP28, ANKMY1, PLPBP, SPTY2D1, PURB, XAB2, STYXL1, SNRPD1, SMIM26, RPS3, TM2D3, SLC15A4, PDCD11, ATP5MK,
YIF1A, CTSC, TMEM38A, SMIM7, SETD5, HDAC1, COPS7A, DICER1, SP3, COPS8, FSIP1, DYNLT2, KHDC4, ERMARD, FTH1, SF3B5, MSANTD2, TPRKB, TATDN1, NDUFB9, TMA7, CCDC51, TRAF7, PRRG2, NOSIP,
MRPS23, TMEM9B, SENP1, PFKM, ZSWIM3, SERINC4, HYPK, ACOT8, ZNF45, ZNF132, LYPLA2, LRCH4, FBXO24, PCGF1, MORC3, WDR25, WARS1, APEH, PEX12, IP6K2, GTF2H2C_2, GTF2H2C, C12orf57, SAXO2, EFL1,
TXNL4B, STIP1, DHX38, CALU, VIRMA, SPICE1, ENDOV, ARSJ, NSUN6, NCSTN, COPA, ARL5B, POLA1, YWHAB, TOMM6, STK4, SRGAP2C, PLAC8, RUMY2, PPIL3, NIF3L1, TRNT1, TMEM60, STAM2, PHTF2,
IFT27, UQCC4, TYW1B, GABPA, ATP5PF, MRPL44, MCM7, AP4M1, UFD1, RER1, MORN1, CDC45, CALR3, C19orf44, DCUN1D4, UBE4A, TPD52L2, PYM1, NBPF11, DR1, ABI2, ZNF416, STAMBP, RAB8A, TIMMDC1,
SLC35F5, KIF23, AP1S2, USP19, STK11IP, RIOK1, CSKMT, CAGE1, C11orf98, SCO1, ADPRM, LAMTOR1, INTS4, COX7A2, STOML2, NUMA1, LRTOMT, G3BP2, SEL1L, LRRC47, CYP4V2, ZDHHC4, TRIM4, SLC35E1, NPAT,
ATM, PTPN1, LTO1, RBM34, MED31, C17orf100, ARF4, TAF7, MED18, FKBP1A, ETF1, CLASRP, POLR2K, VPS37B, PAAF1, COA4, ZNF12, PSMC1, MRPS18B, DIAPH3, TMEM230, NBPF12, ZNF384, MPZL3, GOLGA3,
GRPEL2, ZNF593, TMEM258, TIMM10B, RPL19, GATAD1, FEN1, C1orf232, ARFIP2, TNPO3, THAP1, SEC31A, GOSR2, FANCF, DNAJA1, APTX, ZFPL1, CDCA5, ZSWIM8, SYF2, BCLAF1, ADAM17, PGBD4, PEX7, EMC7,
ABHD2, ARHGEF18, UBXN2B, PPIG, BUD13, ZSCAN16, SGO2, SCNM1, PANX1, LYSMD1, CYREN, ACTR2, MTRNR2L2, DBNL, OPLAH, GGA1, FDPS, TMEM218, ING5, TMEM185B, SEC14L1, PPP1R11, RIPK1, WDR55, PREPL,
CAMKMT, METTL14, CFAP20, ZNF202, TUT7, TADA3, SRA1, SLC30A6, NRAS, ARPC4-TTLL3, ARPC4, UMAD1, UFL1, COMMD2, PPIL4, ZDHHC6, VTI1A, SFT2D3, C19orf25, ARL14EP, WDR37, TMEM184C, PALB2, DCTN5, ZNF425,
ZNF398, ZKSCAN3, VPS72, COX10, SYVN1, RMDN1, RIOK3, DPP9, CD46, ATF4, ASB1, ZNF557, GPATCH2L, STOML1, GNAI3, PRPF6, NCBP2AS2, NCBP2, DCLRE1C, GNAI2, NPM3, NFE2L1, MARS1, MAP1S, GZF1,
ARHGAP9, TRAFD1, CCAR2, ZC3H10, PIGH, ZNF512, TAF13, SRD5A1, SLC38A10, AK2, RPL27, PEX39, DDX18, APMAP, ATR, LONP2, COX8A, ABCC11, HNRNPC, OGG1, LOC100289561, KIFC1, METTL15, KIF18A, GTF2H2,
DDX47, ZKSCAN1, FLAD1, COPG1, RSF1, CCP110, C11orf24, B3GAT3, AAMDC, TOM1, SIRT4, MON1B, H2AZ2, FNBP4, ALKBH7, TNKS, PANK2, MFN1, MANF, ELOA, COQ10B, FZD7, ZNF112, TRMT11, SHKBP1,
MTHFD2L, ACYP2, THOC5, RSPRY1, PSME3IP1, DNM2, VMA12, STT3A, RAD18, POLDIP2, NUDT5, CDC123, PTPN2, DDT, ZNF691, XPOT, PARS2, VTA1, NMBR, MDM4, PANK3, HIPK1, PHF5A, HNRNPL, EXOC1,
ACO2, PEF1, NOL11, ITGB1BP1, CPSF3, SAMTOR, PPID, FAM8A1, ZC3H15, SEC24A, SARS1, RRN3, PSMD9, HPD, ZNF7, RPL37, CCNG2, TRPT1, NUDT22, MTRF1L, RAD51, TPK1, RRS1, RGP1, JUP,
INIP, GBA2, VMP1, FYRD1, RPL27A, RIC8A, PTRH2, KRABD2, DCTN4, BET1L, RAB11B, ARPC2, TMEM120A, SND1, POGZ, NUP214, HARS2, HARS1, SDHD, ISY1-RAB43, ISY1, WBP1L, TFB1M, RHOT2, DDTL,
CSNK2A1, ZNF143, XPO7, CRY2, BLOC1S5, TSG101, HAT1, GOLGA7, VPS11, UBL7, NCAPG, KIF14, ING1, TMEM138, MTF1, MAPK8IP3, DROSHA, CYB561A3, C5orf22, TRIM35, PTK2B, DHX36, ADRM1, UGGT1, SFSWAP,
MYL12B, DAPK3, C1orf74, NDUFS5, BRIX1, RTF2, ANKRD42, ST7L, FHOD1, CAPZA1, ZNF547, TRMT2A, TRAPPC2B, SRPRA, SBNO2, RANBP1, DMTF1, NOC3L, TOMM5, LYSET, TAF2, RPS14, MOAP1, IPPK, ING4,
DNAJC1, CNOT10, CDK11A, AGO3, ZSCAN20, AATF, PPAN-P2RY11, PPAN, PAFAH1B2, ZNF335, ZNF184, RALB, ZNF333, GABARAP, ATXN7L3B, STK16, SNRPB, POLDIP3, KAT7, GLB1L, ELAC1, PPP4C, FAM149B1, ECD, ATP6V1E1,
SZT2, SEC23B, RPL3, PCNP, MED8, ING2, ZRANB2, ZNF684, SLC25A32, DCAF13, UBOX5, SPOPL, NOP16, HIGD2A, FASTKD5, ANKHD1-EIF4EBP3, ANKHD1, ZNF75A, ZBTB4, TMEM223, TIGD7, PRMT3, POLR2A, PARN, FIS1,
ZNF84, ZNF410, RPLP1, ANKRD17, WASF2, COX6B1, CHORDC1, CCDC7, ANKRD31, ITGB1, ERLIN2, SLC35F6, KDM5A, DZIP3, CIP2A, CCDC77, SETX, NCAPD2, MRPL51, DNAH7, COPB2, BCL2L1, BAG6, AP3S1, ZNF160,
RPL37A, FBXO38, ATP13A1, ZNF623, CAMTA1, RPF2, NOL6, GINS2, DAZAP2, TBPL1, PFN2, EIF4A1, C14orf119, ACIN1, ZNF875, XPNPEP3, ST13, RPL23, PHOSPHO2, MAT2B, CFAP210, BZW1, ATG7, UBXN6, GLRX5,
TMEM208, RWDD2B, RPL29, PPP1R15B, FBXL9P, EXOSC4, ABCF1, TSEN54, SERP1, RNGTT, RAB5A, KDM5C, EIF2A, EFHB, CASKIN2, C9orf40, WDR35, SSR3, RNF121, LOC100133315, TPRG1L, SLC25A44, SAR1A, PARP11, KMT5A,
KIN, CCNL2, ATP5F1C, SNU13, SARS2, RSPH3, RAD50, PSMD8, MRPS12, MRPL28, GOLGA1, SLC38A12, TBC1D22A, RNH1, PODNL1, NAT9, LSG1, GLI4, DCAF15, CEBPZ, CDK13, TMEM160, MAN2C1, EDC3, KLHL20,
HDDC2, TM9SF4, MPDU1, LOC100996842, FERMT3, ZNF197, ZKSCAN2, SLC25A20, ORC4, MBD5, MANBAL, HSBP1, MRPL10, LRRC46, TTC17, SLC25A6, PGS1, CYSTM1, ACBD5, SIRT3, PSMD13, NUDT2, LENG8, KIF24, CHCHD2,
AIP, LRRC8A, KYAT1, DBI, C2orf76, ANXA4, AAK1, PDCD6, MRPS33, KATNIP, GTF3C1, DPH2, DDAH2, CNPPD1, HIGD2B, EIF3H, DHRS7B, CYBC1, BBS4, SCYL3, DPP3, ZNF226, ZC3H18, TOGARAM1, TCP1,
RBM19, MRPL18, KLHL28, ZNF787, UTP18, POLR3D, NIPA2, MTMR2, MBTD1, EIF4EBP2, EIF3D, COX6A1, DNAAF8, ANKS3, FBXW7, UTP23, SMARCC2, PHF23, KCTD2, ATP5PD, RABL2A, KMT2A, YKT6, SLC39A6, NAGK,
MTX2, MTOR, MRPL52, GLYCTK, EIF1AD, BANF1, ZNF497, ZBTB17, TTC14, SLU7, EFCAB6, DNAJC14, AFTPH, RSPH1, FCF1, AREL1, RBSN, CFAP263, CAPRIN2, ANAPC11, ALYREF, ACYP1, USP1, TTC13, TRIP12,
TMEM128, TAF1B, POLRMT, MELK, FBXO36, ERCC6L2, DCUN1D5, MRPL38, MEF2A, SPG11, HIKESHI, FZR1, COG7, TINF2, PIGBOS1, PIGB, NDUFAF4, MCL1, KLHL32, KHSRP, DDX49, COPE, NQO1, MED10, ZSCAN9,
TAX1BP1, SLC33A1, MON2, MIDEAS, CYTH2, ALG10B, ZFP36L1, TECPR1, UBA52, SMUG1, ZNF221, WDR73, UQCRH, TASP1, RNF216, PRKAR1A, MED30, LRRC41, FRYL, CCDC137, ZNF277, RIC8B, PRMT1, DOCK4, IFT70B,
TBCE, FIBP, DDX56, CDKN2AIP, YIPF5, RPS19, PDE7A, LUC7L2, KCTD16, FMC1-LUC7L2, FMC1, EXOSC5, CKS2, BCKDHA, RPE, MFSD12, LMAN2, CWC25, UBXN8, TRMU, THAP6, TFIP11, PDCD2, DDX21, TFG,
SPTLC1, RMND1, DCPH1, ARID3B, RGL2, CWF19L2, COPS9, CD164, BRAP, ACAD10, LDAH, GATAD2A, EXOC5, AP5M1, XRCC2, SF3B3, POFUT2, COG4, ADPGK, ABCD4, TFB2M, PCM1, EIF3L, DEPDC1B, CNST,
C6orf89, ANKRD54, ZDHHC7, WASHC3, RFWD3, OSTC, INCENP, SLC39A4, SLC35H1, OVCA2, MLH1, ERCC3, EPM2AIP1, EIF4A2, CLP1, STX5, PPIP5K2, GIN1, EXOC4, EBNA1BP2, DDX19B, CFAP57, ZNF780A, ZCCHC7, SP1
